Organism: Drosophila melanogaster
Source: Alliance of Genome Resources curated wild-type expression

Genes expressed here (1):
- fru (fruitless): (adult stage, in situ reporter) PMID:38295797

Structure: adult doublesex TN1B (male) neuron
TN1 neuron that projects mostly posteriorly into the dorsal mesothoracic neuromere with a branch also projecting anteriorly into the dorsal prothoracic neuromere (Shirangi et al., 2016). There are approximately 11 of these cells per organism (Lillvis et al., 2024).
Identifier: FBbt:00048101
Synonyms: dsx-TN1B
Parent terms: is a adult doublesex TN1 (male) neuron
